GO term: negative regulation of phosphate transmembrane transport
Species: Macaca mulatta
Database: Gene Ontology annotations
Description: Any process that stops, prevents, or reduces the frequency, rate or extent of phosphate transmembrane transport.
Identifier: GO:2000186
Synonyms: negative regulation of phosphate membrane transport
Parent terms: is a negative regulation of transmembrane transport; is a regulation of phosphate transmembrane transport
Regulates: negatively regulates phosphate ion transmembrane transport
Aspect: biological process
Evidence codes: IEA electronic annotation

Genes annotated directly (1):
- CLDN3 (claudin 3): involved in, IEA
